Transcription factor: KLF9 (KLF transcription factor 9) (part 7 of 7)
Species: Homo sapiens
Database: UniBind robust binding sites
Method: ChIP-seq peaks with a well-placed motif match, within 1000 bases of a transcription start site; from most of the collection's experiments

Genes with a site, most supported first, continued:
LRRC3B, ENSG00000225386, ENSG00000271943, AZI2, ZCWPW2, ENSG00000283563, RBMS3-AS3, RPS12P5, TGFBR2, STT3B, TRIM71, ARPP21, STAC, TRANK1, GOLGA4, GOLGA4-AS1, ITGA9, ACAA1, MYD88, EXOG, SCN5A, LOC105377035, RPSA, SNORA6, MYRIP,
EIF1B, ENTPD3-AS1, RPL14, ZNF620, ENSG00000289169, CCK, AC018358.1, VIPR1, HHATL, HHATL-AS1, CCDC13, HIGD1A, ENSG00000280571, GASK1A, POMGNT2, SNRK, ABHD5, AC006058.1, ENSG00000280435, ZNF445, ZNF852, ZKSCAN7, ZNF660, ENSG00000236869, ENSG00000232455,
LZTFL1, AC099782.2, FYCO1, ENSG00000288717, XCR1, ENSG00000206549, ENSG00000226074, ENSG00000284672, ENSG00000236409, SETD2, ENSG00000227398, TREX1, UCN2, UQCRC1, SLC26A6, ARIH2, ARIH2OS, CCDC71, CIMIP7, C3orf62, RHOA, TCTA, ENSG00000290318, RNF123, MST1,
AMIGO3, MST1R, AC105935.1, RBM5, ENSG00000207922, U73169.1, ENSG00000232352, HYAL1, TUSC2, TMEM115, LOC101928965, CACNA2D2, C3orf18, DOCK3, MIR4787, RBM15B, GRM2, GPR62, PCBP4, PPM1M, ENSG00000242797, DNAH1, GLT8D1, SPCS1, CACNA1D,
CACNA2D3, LOC124909383, WNT5A, WNT5A-AS1, ERC2, SPATA12, ENSG00000174840, AC092418.2, ARF4, ENSG00000272146, AC137936.1, PXK, KCTD6, AC116036.2, PSMD6, PRICKLE2-AS3, ADAMTS9, MAGI1-IT1, MAGI1, KBTBD8, AC020655.1, SUCLG2, SUCLG2-DT, EOGT, ENSG00000244513,
UBA3, ARL6IP5, FRMD4B, SAMMSON, GPR27, ENSG00000285708, LINC00870, ENSG00000163602, PDZRN3-AS1, PDZRN3, ENSG00000278934, ENSG00000241622, ROBO2, CADM2, VGLL3, LINC00506, CHMP2B, EPHA3, FILIP1L, TBC1D23, AC129803.1, TRMT10C, NFKBIZ, ENSG00000241754, LINC01990,
CD47, PLCXD2, AC117509.1, ABHD10, TAGLN3, C3orf52, CD200, CCDC80, GTPBP8, AC074044.1, SPICE1, ENSG00000285943, ATP6V1A, AC108693.2, GRAMD1C, TIGIT, GAP43, AC092468.1, B4GALT4, ADPRH, ENSG00000272967, PLA1A, GSK3B, GPR156, LRRC58,
BTNL12P, POLQ, GOLGB1, ENSG00000288868, WDR5B, ENSG00000242531, WDR5B-DT, PARP14, SEMA5B, HACD2, ENSG00000239523, CCDC14, ROPN1, UMPS, ENSG00000288713, MIR544B, HEG1, RNA5SP137, SLC12A8, ZNF148, ENSG00000289324, ALG1L1P, SLC41A3, LOC124909425, SLC41A3-AS1,
ALDH1L1, ALDH1L1-AS2, LOC124909426, LOC105374088, CFAP100, CFAP100-DT, ZXDC, ENSG00000280053, MIR6825, MCM2, RAB7A, ACAD9, ACAD9-DT, EFCC1, CNBP, LOC105374101, COPG1, ENSG00000206417, EFCAB12, RN7SL752P, ENSG00000249846, ATP2C1, MRPL3, LOC105374114, CPNE4,
UBA5, ACAD11, TMEM108, AC079942.1, TOPBP1, ENSG00000291042, RNU6-678P, SRPRB, AC080128.2, AC016931.1, MSL2, PCCB, DBR1, MRAS, FAIM, PIK3CB, RBP1, PXYLP1, ZBTB38, ENSG00000288585, ATP1B3, PLS1, PCOLCE2, PAQR9, PAQR9-AS1,
CHST2, PLOD2, PLSCR2, PLSCR1, ZIC1, ENSG00000242440, ENSG00000243347, AGTR1, TM4SF1, TM4SF1-AS1, TM4SF4, LINC01998, ENSG00000244541, ENSG00000289086, SELENOT, IGSF10, DHX36, MME, PLCH1, AC104472.1, PTX3, IL12A-AS1, C3orf80, ENSG00000260572, SLITRK3,
AC069243.1, MECOM, TERC, Telomerase-vert, LRRC34, LRRIQ4, KMT5AP3, CLDN11, ENSG00000285218, ENSG00000240704, LOC102724479, TNFSF10, NCEH1, AC108667.2, NLGN1, LINC00578, ZMAT3, NDUFB5, MRPL47, ENSG00000288698, TTC14, TTC14-DT, AC125613.1, ENSG00000276690, SOX2,
ENSG00000289435, AC084211.1, DCUN1D1, LAMP3, MAP6D1, PARL, RPSAP31, ENSG00000283765, ABCC5-AS1, THPO, CHRD, TMEM41A, TMEM41A-DT, SENP2, DGKG, ENSG00000197099, ENSG00000226652, SNORD2, RPL39L, LOC101929106, MASP1, LOC101929130, BCL6-AS1, ENSG00000289331, ENSG00000290021,
BCL6, GMNC, UTS2B, ENSG00000286624, AC069421.3, ENSG00000229155, LINC02028, ENSG00000232874, HES1, ENSG00000225742, LINC02048, ENSG00000214145, CPN2, AC124944.3, RNF168, AC092933.2, ENSG00000232065, NRROS, ENSG00000288990, NCBP2, NCBP2AS2, PIGZ, MELTF-AS1, BDH1, ENSG00000226435,
ENSG00000291192, ZNF721, ABCA11P, PIGG, TMEM271, NEUID, ENSG00000215367, SPON2, CTBP1-AS, LETM1, ASPNAT, MIR4800, SPICP5, AL645924.1, TMEM128, ENSG00000289032, ENSG00000280310, LINC01396, MSX1, CYTL1, STK32B, EVC, ENSG00000289414, ENSG00000287786, PPP2R2C,
MRFAP1, MRFAP1L2, LINC02482, S100P, SORCS2, SH3TC1, RNA5SP152, CPZ, ENSG00000258507, FAM86MP, AC105916.1, ENSG00000251296, LOC100129344, ZNF518B, ENSG00000287154, CC2D2A, CD38, FGFBP1, PROM1, TAPT1, TAPT1-AS1, LDB2, QDPR, MED28, MED28-DT,
FAM184B, PACRGL, ENSG00000289849, ADGRA3, ATP5MGP3, SOD3, CCDC149, SEPSECS, ENSG00000281501, ENSG00000242640, SEL1L3, TBC1D19, STIM2, STIM2-AS1, PCDH7, ENSG00000286596, ENSG00000251182, LINC02506, TBC1D1, RFC1, LIAS, RPL9, UBE2K, PDS5A, CHRNA9,
SHISA3, ATP8A1, ENSG00000260519, KCTD8, GUF1, GNPDA2, GABRB1, CORIN, NFXL1, SLC10A4, FRYL, USP46, USP46-DT, CHIC2, ENSG00000287534, GSX2, SRD5A3, ENSG00000288695, NMU, CRACD, SPMAP2L, SPINK2, AC069307.1, IGFBP7, IGFBP7-AS1,
AC111197.1, LINC02380, ADGRL3, EPHA5, EPHA5-AS1, ENSG00000162840, ENSG00000289942, UTP3, SLC4A4, ADAMTS3, COX18, ANKRD17, ANKRD17-DT, ART3, AC034139.1, SHROOM3, SOWAHB, MRPL1, FRAS1, ANXA3, PRDM8-AS1, TMEM150C, ENSG00000250677, ENSG00000250546, WDFY3-AS2,
WDFY3, ARHGAP24, HSD17B11, NUDT9, PKD2, AC131944.1, ENSG00000289034, NAP1L5, FAM13A, SNCA, SNCA-AS1, ATOH1, BMPR1B, ENSG00000249599, TSPAN5, ENSG00000260641, ENSG00000245322, DDIT4L, DDIT4L-AS1, BANK1, SLC9B2, CENPE, CXXC4-AS1, TET2, PPA2,
TBCK, AIMP1, CYP2U1, RNU6-431P, COL25A1, COL25A1-DT, ENSG00000288913, AC106864.1, ANK2, ARSJ, SNHG8, SNORA24, METTL14, METTL14-DT, SYNPO2, MAD2L1, ENSG00000250938, NDNF, QRFPR, SMIM43, PP12613, AC097462.3, HSPA4L, AC078850.2, C4orf33,
PCDH10, PCDH10-DT, PCDH18, NOCT, RN7SL382P, MGARP, AC112236.2, MGST2, ENSG00000286320, MAML3, CLGN, UCP1, IL15, USP38, USP38-DT, MIR3139, HHIP, HHIP-AS1, ANAPC10, ABCE1, ENSG00000285713, C4orf51, AC097372.1, EDNRA, PRMT9,
MIR4799, ENSG00000287292, SH3D19, FHIP1A, FHIP1A-DT, GATB, TMEM154, RNF175, SFRP2, DCHS2, PLRG1, ENSG00000250910, MAP9, PDGFC, ENSG00000250622, GLRB, GRIA2, TMEM144, FNIP2, FSTL5, NPY1R, TMA16, KLHL2, CPE, DDX60,
ENSG00000289249, ENSG00000229204, AADAT, LINC02268, FBXO8, CEP44, GPM6A, WDR17, SPATA4, VEGFC, AGA, AC079766.1, DCTD, WWC2, WWC2-AS2, WWC2-AS1, AC107214.2, TRAPPC11, RWDD4, LOC124900824, AC074194.1, AC107222.2, AC099343.2, PRIMPOL, ACSL1,
ENSG00000286256, LRP2BP-AS1, UFSP2, CFAP96, TLR3, FAM149A, MTNR1A, ENSG00000272297, AC107050.1, FAT1, PLEKHG4B, LRRC14B, AHRR, EXOC3, ENSG00000221990, ENSG00000225138, AC116351.2, NKD2, SLC12A7, TERT, CLPTM1L, ENSG00000286388, ENSG00000279908, ENSG00000271119, ENSG00000291055,
ENSG00000188002, SDHAP3, NDUFS6, MRPL36, IRX1, LINC02236, CFAP90, MTRR, FASTKD3, ENSG00000279075, LINC02199, ENSG00000271980, CMBL, ROPN1L, ENSG00000250600, LINC01513, ENSG00000279450, ENSG00000250106, CTNND2, ANKH, ENSG00000272057, BASP1-AS1, PURPL, CDH6, C5orf22,
DROSHA, ENSG00000249774, GOLPH3, ENSG00000272086, TARS1, ENSG00000249572, AC025754.1, TTC23L, TTC23L-AS1, SKP2, LMBRD2, RANBP3L, SLC1A3, NIPBL-DT, NIPBL, WDR70, GDNF, ENSG00000248587, EGFLAM-AS5, LIFR, LIFR-AS1, MIR3650, OSMR, ENSG00000249740, FBXO4,
GHR, PRELID3BP5, AC008875.3, ENSG00000286656, ENSG00000289206, ANXA2R-AS1, NIM1K, TMEM267, AC114956.3, C5orf34, AC114956.1, MRPS30, MRPS30-DT, EMB, ENSG00000289056, FST, NDUFS4, LOC124900976, MTREX, DHX29, ENSG00000248727, MIER3, PLK2, RAB3C, DEPDC1B,
ENSG00000287434, ERCC8, NDUFAF2, LINC03122, RNF180, RGS7BP, SREK1IP1, CWC27, ADAMTS6, TRIM23, TRAPPC13, SHLD3, SREK1, AC025442.1, ENSG00000229666, ENSG00000248884, AC010280.1, SLC30A5, KGD4, OCLN, MAP1B, PTCD2, LOC340090, FOXD1, ENSG00000251604,
BTF3, ENSG00000272525, ENC1, FAM169A, ENSG00000271714, HMGCR, AC008897.2, IQGAP2, AP3B1, DMGDH, BHMT2, JMY, TENT2, THBS4-AS1, FAM151B, FAM151B-DT, ZCCHC9, CKMT2-AS1, VCAN, CCNH, ENSG00000285190, ENSG00000289462, AC114971.1, MEF2C-AS2, ENSG00000289008,
AC008525.2, ENSG00000250377, MEF2C, ADGRV1, ARRDC3, AC093298.2, ENSG00000248528, NR2F1-AS1, ENSG00000289274, ENSG00000278905, MCTP1, ARSK, SKIC3, AC008840.1, GLRX, AC104123.1, PCSK1, ERAP1, ERAP2, LIX1, RGMB-AS1, AC008522.1, FAM174A, FAM174A-DT, ST8SIA4,
ENSG00000289912, NUDT12, FBXL17, ENSG00000286503, FER, SLC25A46, WDR36, AC008572.1, NREP, SRP19, MCC, YTHDC2, KCNN2, PGGT1B, AC008494.3, AK3P4, LOC105379130, CDO1, AC114311.1, PRR16, SNCAIP, ENSG00000272139, ENSG00000249112, GRAMD2B, PHAX,
RNU6-752P, LMNB1, LMNB1-DT, MARCHF3, C5orf63, ENSG00000279446, AC011416.3, MEGF10, MEGF10-DT, ENSG00000249421, CHSY3, HINT1, LYRM7, RAPGEF6, ACSL6-AS1, CSF2, AC063976.1, PDLIM4, ENSG00000197536, ENSG00000283782, RAD50, CCNI2, GDF9, UQCRQ, ZCCHC10,
ENSG00000287054, XTBD1, AC005355.1, LINC01843, PITX1-AS1, PITX1, AC008406.3, LINC02900, MACROH2A1, AC026691.1, SLC25A48, VTRNA2-1, Vault-3, SMAD5, MIR874, KLHL3, HNRNPA0, RNU6-1148P, NME5, GFRA3, ETF1, ENSG00000289155, SNORA74D, AC008667.1, PSD2-AS1,
PSD2, ENSG00000254363, PFDN1, ANKHD1-DT, IK, NDUFA2, MIR3655, HARS2, HARS1, ZMAT2, VTRNA1-2, PCDHAC1, PCDHAC2, AC010223.1, ENSG00000289752, PCDHB10, TAF7, ENSG00000288095, PCDHGA11, PCDHGC3, DIAPH1-AS1, ENSG00000287726, RNF14, ENSG00000277968, ENSG00000274721,
FGF1, YIPF5, KCTD16, LARS1, TCERG1, PPP2R2B, STK32A, ENSG00000250343, JAKMIP2, FBXO38, ENSG00000247199, ADRB2, SH3TC2, MIR584, SH3TC2-DT, IL17B, MIR145, CSNK1A1, ARHGEF37, RNU6-588P, ENSG00000251583, HMGXB3, TIGD6, CSF1R, PDGFRB,
CAMK2A, ARSI, SYNPO, ENSG00000253852, MYOZ3, ENSG00000250309, RBM22, DCTN4, SMIM3, SLC36A2, SPARC, GALNT10, RNU6-390P, SOX30, C5orf52, THG1L, LINC02227, EBF1, LINC02202, ENSG00000279204, UBLCP1, ENSG00000288764, IL12B, ENSG00000249738, C1QTNF2,
ZBED8, AC091820.2, ENSG00000279739, ENSG00000253978, FBLL1, SPDL1, LINC01366, KCNIP1-AS1, SH3PXD2B, ENSG00000253445, DUSP1, LOC105377730, ENSG00000289170, ENSG00000288737, AC110011.1, SNORA74B, NKX2-5, AC008663.1, LINC01484, NSG2, ENSG00000251670, MIR4634, SFXN1, RN7SKP148, AC139493.2,
FAF2, RGS14, PRR7, ENSG00000246334, ENSG00000248996, AC106795.3, HNRNPAB, ENSG00000289390, CLK4, ZNF354B, ZFP2, ZNF454, ZNF354C, ADAMTS2, AC136628.1, LTC4S, MIR1229, RASGEF1C, LOC102725231, TRIM7, ENSG00000250900, AC008443.4, RACK1, SNORD95, TRIM52,
ENSG00000248275, ENSG00000230433, AL357054.4, FOXF2, FOXC1, LINC01600, LINC02521, WRNIP1, MYLK4, ENSG00000230438, LOC124906551, LINC02525, ENSG00000288840, ENSG00000270504, PXDC1, PPP1R3G, FARS2-AS1, ENSG00000216360, LOC105374901, RREB1, ENSG00000238221, ENSG00000219993, BMP6, AL138885.2, AL138885.3,
GCNT2, SYCP2L, SMIM13, AL022724.2, PHACTR1, ENSG00000234261, RBM24, ENSG00000287559, ENSG00000288812, SUMO2P13, RNA5SP204, KIF13A, RNF144B, LNC-LBCS, ENSG00000287483, AL512380.2, RIPOR2, CMAHP, TRIM38, H3C2, H2AC4, HFE, H2AC7, H2BC7, ENSG00000282988,
H4C5, H2BC8, H2AC8, H3C6, H1-3, H3C7, H2BC9, H2AC10P, H3C8, H2BC10, ENSG00000290789, LOC101928743, BTN3A2, BTN2A2, BTN2A1, LOC105374988, ABT1, ENSG00000287966, H2BC11, H2AC11, H2BC12, MIR3143, H2AC12, ENSG00000290009, ZNF204P,
CD83P1, LINC01012, H2BC13, H2AC13, H4C13, H2BC17, H2AC17, ENSG00000291008, AL358933.1, ZSCAN16-AS1, ENSG00000226314, ENSG00000176933, ENSG00000286819, Z98745.2, SCAND3, SCAND3-AS1, ENSG00000225173, LINC01623, ENSG00000204709, GABBR1, HLA-F, ENSG00000225864, HLA-F-AS1, ENSG00000227758, ENSG00000273340,
AL645939.4, AL645939.5, ENSG00000176998, HLA-V, ENSG00000227262, HLA-K, TRIM26, RPP21, MDC1, DDR1, GTF2H4, ENSG00000288473, HCG27, AL662844.4, HLA-C, ENSG00000288813, MICA, ENSG00000288587, NFKBIL1, ATP6V1G2, CSNK2B, GPANK1, ENSG00000263020, MSH5, MSH5-SAPCD1,
VARS1, HSPA1A, HSPA1L, ENSG00000289637, SKIC2, NELFE, TNXB, FKBPL, PPT2, PPT2-EGFL8, LOC100507547, ENSG00000285085, AGPAT1, AL662884.1, AL645941.1, RPL32P1, HLA-DPA1, CUTA, LINC00336, ITPR3, MIR3934, UQCC2, IP6K3, MIR6835, SNRPC,
BLTP3A, RPL10A, LINC03135, MAPK14, MAPK13, ETV7, STK38, SRSF3, MIR3925, C6orf89, RNF8, CMTR1, ENSG00000204110, MDGA1, DNAH8, ENSG00000236355, GLP1R, KIF6, DAAM2-AS1, MOCS1, TUBBP9, RPL23P6, TDRG1, LINC00951, ENSG00000237947,
ENSG00000280371, FOXP4-AS1, MDFI, TAF8, C6orf132, GUCA1A, ENSG00000289216, MRPS10, UBR2, ATP6V0CP3, RPL7L1, PEX6, PPP2R5D, PPP2R5D-DT, SRF, MRPS18A, LINC01512, LOC124901321, LINC03040, SCIRT, ENSG00000231881, MYMX, TMEM151B, AARS2, ENSG00000237530,
ENSG00000261080, ENPP5, CYP39A1, SLC25A27, TDRD6, TDRD6-AS1, PLA2G7, ADGRF1, MCM3, LOC730101, TMEM14A, GSTA4, RN7SK, CILK1, KLHL31, SACK1B, ENSG00000231441, PRIM2, AL606923.2, ADGRB3, ENSG00000230910, LOC127898563, SDHAF4, RIMS1, KCNQ5,
ENSG00000285844, CDC50A, TMEM30A-DT, LINC02540, IRAK1BP1, HMGN3-AS1, SH3BGRL2, PRSS35, CYB5R4, CEP162, TBX18, NT5E, ENSG00000111850, GJB7, ORC3, RARS2, AKIRIN2, PM20D2, PM20D2-AS1, TUBB3P1, UBE2J1, ANKRD6, MDN1, ENSG00000287683, FUT9,
FUT9-DT, GPR63, MMS22L, MIR2113HG, ENSG00000283010, ENSG00000289501, ENSG00000271042, MIR548AI, COQ3, PNISR, ENSG00000228506, CCNC, SIM1, HACE1, ENSG00000271099, POPDC3, PREP, ENSG00000286084, AL356859.1, NR2E1, Z95118.2, ARMC2, GPR6, RPF2, SLC60A2,
SLC60A2-DT, TRAF3IP2, LAMA4, LOC105377953, ENSG00000288916, ENSG00000289198, MARCKS, RWDD1, ENSG00000289304, RFX6, VGLL2, ENSG00000287253, GOPC, SLC35F1, FAM184A, RNU4-76P, SERINC1, ENSG00000279114, FABP7, SMPDL3A, NKAIN2, RNF217, TPD52L1, LOC102723341, RSPO3,
ECHDC1, KIAA0408, LAMA2, ARHGAP18, AKAP7, MED23, ENPP3, ENSG00000280155, SLC18B1, RPS12, SNORD101, EYA4, ENSG00000223586, SLC2A12, MTFR2, MAP7-AS1, PEX7, SLC35D3, LOC124900217, TXLNB, LINC01625, ENSG00000232618, RAB32, AL138916.1, STXBP5,
SASH1, NUP43, RAET1L, ULBP3, PLEKHG1, AL450344.3, ESR1, SYNE1-AS1, SYNE1, MTRF1L, MTRES1P1, AL355297.3, LOC115308161, MIR4466, AL355297.2, TMEM242, ENSG00000271040, ZDHHC14, SNX9, RNU6-786P, SYNJ2, AL627422.2, LPAL2, AL109933.5, LOC102724087,
AGPAT4, ENSG00000286805, PACRG-AS3, PACRG-AS1, DKFZp451B082, ENSG00000288584, AL133538.1, AL590302.1, LINC00602, PRR18, SFT2D1, LOC100289495, ENSG00000231654, ENSG00000291286, ENSG00000287594, LINC02538, LINC02487, ENSG00000146521, LOC441179, AL009178.3, AFDN, ENSG00000226445, THBS2, PHF10, AL354892.1,
ERMARD, DYNLT2, PSMB1, TBP, FAM20C, AC093627.3, LOC442497, LOC116435278, PRKAR1B-AS1, ENSG00000273151, ADAP1, CYP2W1, AC073957.1, AC091729.2, GPER1, AC102953.2, INTS1, AC074389.3, ENSG00000230914, ENSG00000271163, GRIFIN, IQCE, LOC107986760, PFDN4P1, AP5Z1,
MIR4656, ENSG00000287541, MMD2, RBAK, RBAK-RBAKDN, ENSG00000188365, AC093620.1, TNRC18, ENSG00000290091, AC092171.4, MIR589, FBXL18, AIMP2, PMS2, ZDHHC4, AC073343.2, ZNF12, ENSG00000239696, ENSG00000233108, NXPH1, COXFA4, AC007029.1, PHF14, THSD7A, TMEM106B,
SCIN, LOC107986768, DGKB, MEOX2, LINC02587, CRPPA, AGR3, LOC105375170, SNX13, ENSG00000279048, TWIST1, AC003986.3, MIR3146, TMEM196, ITGB8, ITGB8-AS1, ENSG00000285592, DNAH11, ENSG00000105889, STEAP1B-AS1, IL6, IL6-AS1, NUP42, MALSU1, RPS2P32,
CYCS, AC091705.1, ENSG00000290106, MIR148A, AC010719.1, HOXA1, HOTAIRM1, ENSG00000276528, ENSG00000253552, HOXA4, HOXA5, HOXA3, ENSG00000272801, ENSG00000273433, HOXA10-AS, MIR196B, HOXA10, ENSG00000234336, JAZF1, AC005013.1, TRIL, CPVL, CHN2, AC004593.2, PRR15,
ENSG00000223813, WIPF3, ENSG00000227014, SCRN1, MTURN, LOC105375216, AC007036.2, GGCT, ENSG00000196295, AC005154.3, ENSG00000281039, GARS1, MINDY4, AQP1, ADCYAP1R1, PDE1C, AC018637.1, BMPER, ENSG00000234457, ELMO1, EPDR1, ENSG00000188185, ENSG00000290065, HECW1, AC005537.1,
DBNL, ENSG00000288746, AC017116.1, PGAM2, MIR6838, AEBP1, CAMK2B, OGDH, MYO1G, ADCY1, SEPTIN7P2, ENSG00000291208, IGFBP1, LINC03211, LINC01447, C7orf57, VWC2, DDC-AS1, LINC01445, VSTM2A, SEC61G, SEC61G-DT, ENSG00000218586, EGFR, ENSG00000280890,
LANCL2, ZNF713, ENSG00000249773, MRPS17, NIPSNAP2, CCT6A, PSPH, CHCHD2, MIR3147HG, MIR3147, ENSG00000280225, ENSG00000227397, ENSG00000227910, ENSG00000287588, ZNF736, ZNF680, ZNF138, ZNF273, AC073210.3, ENSG00000282381, VKORC1L1, TYW1, MTCO1P25, LOC105375344, TYW1B,
SBDSP1, PMS2P7, STAG3L3, NSUN5, ENSG00000225969, AC099398.1, ELN, ELN-AS1, EIF4H, LAT2, ENSG00000242073, POM121C, CCL24, ENSG00000235090, STYXL1, MDH2, ENSG00000227038, SRRM3, SSC4D, MAGI2, GNAI1, CD36, SEMA3C, CACNA2D1, SEMA3A,
GRM3, ELAPOR2, ABCB4, ADAM22, ZNF804B, STEAP2, STEAP2-AS1, GATAD1, TMBIM7P, CDK6-AS1, CALCR, TFPI2, ENSG00000234695, GNG11, AC003092.1, SGCE, PEG10, LOC107986822, DLX6, ENSG00000231764, DLX5, BHLHA15, NPTX2, ENSG00000288889, ZBED8L,
ZSCAN25, TRIM4, LOC105375423, ZKSCAN1, AC073842.1, LAMTOR4, ENSG00000288976, MIR4658, GAL3ST4, PMS2P1, ENSG00000272752, ENSG00000290682, SPACDR, PCOLCE, MUC12-AS1, MIR4653, AZGP1P2, ENSG00000288749, AC005072.1, ENSG00000290830, AC073517.1, MIR4467, POLR2J, RASA4B, FAM185A,
AC105052.5, PMPCB, DNAJC2, ORC5, LHFPL3, KMT2E, ENSG00000239569, RINT1, CTB-30L5.1, CCDC71L, AC004917.1, LINC02577, PRKAR2B, RPL37AP6, CBLL1, CBLL1-AS1, DNAJB9, THAP5, IMMP2L, MTND6P24, MTCYBP24, CAPZA2, ENSG00000275359, ENSG00000273571, CTTNBP2,
LSM8, KCND2, ING3, PTPRZ1, FEZF1, FEZF1-AS1, AC004930.1, POT1, ENSG00000224897, ZNF800, LRRC4, RBM28, RNU7-27P, RNA5SP242, RNA5SP243, FLNC, ATP6V1F, FLNC-AS1, KCP, ENSG00000242162, TSPAN33, STRIP2, ENSG00000288881, MIR96, MIR183,
ZC3HC1, LINC03008, TMEM209, ENSG00000277269, MESTIT1, ENSG00000274500, KLF14, CHCHD3, RNU6-92P, EXOC4, LRGUK, SLC35B4, ENSG00000273297, BPGM, AC083862.2, STRA8, PTN, CREB3L2, LOC124900243, RPS3AP28, ZC3HAV1L, UBN2, SLC37A3, ENSG00000103200, DENND2A,
ENSG00000285904, ADCK2, TMEM178B, TMEM139, FAM131B, MIR6892, LOC154761, TPK1, CNTNAP2, ENSG00000286171, AC073140.2, RNY4, ZNF425, RN7SL521P, ZNF783, AC073314.1, ZNF746, ZNF767P, ATP6V0E2, ATP6V0E2-AS1, AC093458.1, ENSG00000279536, ENSG00000276538, RARRES2, REPIN1-AS1,
ZNF775-AS1, GIMAP8, ENSG00000289052, AC010973.2, H2BK1, ABCF2, ABCF2-H2BK1, WDR86-AS1, CRYGN, ACTR3B, ENSG00000289146, DPP6, ENSG00000228806, ENSG00000274637, ENSG00000218672, AC009403.3, LINC00244, DYNC2I1, AC004863.1, ERICH1, ENSG00000289036, MCPH1, MCPH1-DT, GS1-24F4.2, XKR5,
RN7SL178P, MFHAS1, ENSG00000248538, MIR124-1, SOX7, SOX7-AS1, GATA4, FAM86B1, AC145124.1, TRMT9B, MTUS1, MTUS1-DT, PCM1, LOC124900256, ENSG00000253335, PSD3, SH2D4A, INTS10, LPL, ATP6V1B2, LZTS1-AS1, LZTS1, GFRA2, NPM2, DMTN,
HR, HRURF, LGI3, BMP1, PPP3CC, ENSG00000248235, CCAR2, EGR3, AC105046.2, TNFRSF10B, TNFRSF10B-AS1, TNFRSF10D, CHMP7, R3HCC1, LOXL2-AS1, STC1, AC107373.2, AC107373.3, DOCK5, EBF2, ADRA1A, MIR6843, SCARA3, MIR3622B, MIR3622A,
CCDC25, RNU6-1276P, ESCO2, PNOC, AC021678.2, FBXO16, RPL36AP32, AC084262.1, LOC107986935, LINC00589, LEPROTL1, ENSG00000289334, DCTN6, DCTN6-DT, GTF2E2, GSR, UBXN8, PPP2CB, TEX15, NRG1, POFUT3, MAK16, TTI2, SNORD13, RNF122,
AC124067.2, ENSG00000253181, PLPBP, ADGRA2, LETM2, LINC03042, AC069120.1, TACC1, AC067817.1, PLEKHA2, AC048387.1, SFRP1, MIR486-1, MIR486-2, ANK1, ENSG00000289514, ENSG00000271938, ENSG00000289603, PLAT, IKBKB, IKBKB-DT, ENSG00000254131, SMIM19, ENSG00000253195, ASNSP1,
RNU6-819P, ENSG00000289275, ENSG00000253688, SNTG1, ENSG00000289095, ALKAL1, OPRK1, AC113194.1, LYPLA1, ENSG00000270980, LOC105375840, XKR4-AS1, LYN, AC018607.1, UBXN2B, NSMAF, TOX-DT, TOX, CHD7, AC113143.3, AC022182.1, CLVS1, NKAIN3, ENSG00000285971, TTPA,
YTHDF3, ENSG00000270673, MIR124-2, BHLHE22, BHLHE22-AS1, ARMC1, PDE7A, ENSG00000272192, CRH, VCPIP1, C8orf44-SGK3, TCF24, PPP1R42, MSC, MSC-AS1, TRPA1, TERF1, SBSPON, AC111149.1, STAU2, TMEM70, AC103952.1, PI15, CRISPLD1, CASC9,
HNF4G, ENSG00000270866, LINC01109, ZFHX4, ZFHX4-AS1, PEX2, ENSG00000288756, IL7, ENSG00000285744, STMN2, LOC124902076, TPD52, RN7SL41P, MIR5708, RPS5P5, RNU6-1213P, RN7SL107P, PAG1, SNX16, LINC02235, CA13, ENSG00000258256, CA3, ENSG00000254380, WWP1-AS1,
MMP16, ENSG00000253553, RIPK2, PARAIL, DECR1, CALB1, NECAB1, C8orf88, PIP4P2, SLC26A7, AF181450.1, RUNX1T1, CIBAR1, CIBAR1-DT, RBM12B, RBM12B-DT, RBM12B-AS1, MIR378D2, ENSG00000275386, RPL6P23, GEM, FSBP, ENSG00000261437, TP53INP1, CFAP418-AS1,
MATN2, RPL30, ENSG00000288752, POP1, RIDA, NIPAL2, KCNS2, RGS22, LOC124901990, ENSG00000253666, SNX31, SLEAR, GRHL2, GRHL2-DT, NCALD, ENSG00000253633, BAALC, ENSG00000236939, CTHRC1, LRP12, ZFPM2, TMEM74, NUDCD1, ENY2, PKHD1L1,
AC055788.1, TRPS1, AARD, MED30, EXT1, SAMD12, TNFRSF11B, MAL2, ENPP2, AC016405.2, ZHX2, ENSG00000272384, DERL1, AC068228.3, FER1L6-AS1, AC100871.2, ENSG00000250727, NDUFB9, TATDN1, CASC8, MIR1208, GSDMC, ADCY8, EFR3A, OC90,
PHF20L1, MIR7848, MIR30B, LINC02055, COL22A1, KCNK9, LOC105375781, PEG13, ENSG00000280035, ENSG00000254197, GPR20, PTP4A3, ASTILCS, MROH5, LOC124902031, ADGRB1, LOC101928087, LY6D, MINCR, ENSG00000255050, AC105219.2, ENSG00000254973, MIR937, MIR661, MIR6847,
WDR97, SCX, DGAT1, SCRT1, CATSPERQ, MIR939, FOXH1, GPT, ENSG00000290885, DOCK8, DMRT1, DMRT3, DMRT2, LINC01231, GLIS3, ENSG00000228322, SLC1A1, PLPP6, SPATA6L, RCL1, ERMP1, DMAC1, PTPRD, PTPRD-AS1, ENSG00000234360,
PTPRD-DT, AL161449.2, RPL7AP47, NFIB-AS1, ENSG00000289969, AL137017.1, ENSG00000237137, ZDHHC21, ENSG00000215237, ENSG00000291185, SNAPC3, BNC2-AS1, CNTLN, SH3GL2, ADAMTSL1, SCARNA8, HAUS6, PLIN2, ENSG00000231909, MLLT3, FOCAD-AS1, MIR31HG, ENSG00000224854, CDKN2B-AS1, AL449423.1,
TUSC1, CAAP1, IFT74-AS1, AL451123.2, MOB3B, ENSG00000285103, DNAJA1, APTX, SMU1, NFX1, AQP3, ANKRD18B, PTENP1, PTENP1-AS, AL356489.1, UBE2R2-AS1, DCAF12, UBAP1, ENHO, ENSG00000232983, DCTN3, PHF24, PIGO, PIGO-AS1, STOML2,
ATP8B5P, LOC101926948, NPR2, SPAG8, HRCT1, ENSG00000290538, CLTA, ENSG00000236156, TOMM5, ENSG00000256966, FRMPD1, TRMT10B, EXOSC3, VN1R48P, FRG1HP, LOC105376060, PIP5K1B, PABIR1, FXN, ENSG00000285130, APBA1, AL162412.1, ENSG00000289159, ABHD17B, C9orf85,
LOC101927234, TMC1, ANXA1, RORB, ENSG00000202217, PCSK5, PSAT1, FRMD3-AS1, FRMD3, UBQLN1, UBQLN1-AS1, KIF27, SLC28A3, GOLM1, ISCA1, GAS1RR, LINC02872, ENSG00000287750, S1PR3, ENSG00000229694, LOC105379829, ROR2, ENSG00000225511, IARS1, CENPP,
NOL8, ASPN, FGD3, SUSD3, ENSG00000204352, ENSG00000290685, FAM120A, FAM120AOS, BARX1, BARX1-DT, PTPDC1, AL161729.2, AL161729.1, RNU6-1160P, ZNF510, ZNF782, TMOD1, XPA, ANKS6, GALNT12, LOC124902229, ENSG00000277465, MSANTD3, ZNF189, MRPL50,
ALDOB, ENSG00000270982, RNF20, PGAP4, SMC2, CT70, FKTN, FKTN-AS1, ENSG00000279609, ENSG00000234323, ZNF462, RNA5SP293, PALM2AKAP2-AS1, RPL21P87, LPAR1, ECPAS, PTGR1, DNAJC25, DNAJC25-GNG10, LRRC37A5P, SUSD1, ENSG00000225513, KIAA1958, ENSG00000230185, ZNF883,
ENSG00000291094, ZFP37, BSPRY, ENSG00000282897, AL162727.1, ZNF618, AMBP, COL27A1, AKNA, ATP6V1G1, TMEM268, MEGF9, PSMD5, AL513122.2, GSN-AS1, DAB2IP, NDUFA8, MORN5, PTGS1, RC3H2, ZBTB6, STRBP, CRB2, LHX2-AS1, LHX2,
AL162724.1, ADGRD2, ENSG00000236643, OLFML2A, WDR38, RPL35, ENSG00000229582, PBX3, MVB12B, ENSG00000253079, LMX1B, LMX1B-DT, AL161731.1, ENG, MIR4672, ST6GALNAC6-1, AL360268.1, ENSG00000234771, MIR199B, MIR3154, URM1, MIR219A2HG, ENSG00000234705, ZER1, KYAT1,
LRRC8A, IER5L, ENSG00000179082, ENSG00000226355, LOC124900275, AL391056.2, ENSG00000234789, ENSG00000224988, AL136141.1, GPR107, ENSG00000289226, GPRACR, EXOSC2, LAMC3, RAPGEF1, CFAP77, AL445645.1, REXO4, LINC02247, MIR4669, COL5A1, OLFM1, LOC101928525, SOHLH1, LOC107987142,
LHX3, MIR4673, AL592301.1, LINC01451, SNORA17A, ENSG00000281808, LCN10, MIR6722, LCN8, CCDC183, ENSG00000213212, MIR4292, AJM1, LCN12, ABCA2, LINC02908, AL807752.3, SAPCD2, GRIN1, LRRC26, RNF208, TOR4A, BX255925.4, BX255925.1, CACNA1B,
ENSG00000290588, MT-TF, MT-RNR1, MT-TV, MT-RNR2, MT-ND1, MT-TL1, CD99P1, MIR6089, LINC03112, GYG2, NLGN4X, MIR4770, STS, PUDP, MIR4767, CLCN4, MID1, HCCS, HCCS-DT, MSL3, ENSG00000282840, FRMPD4, TMSB4X, FAM9C,
OFD1, TRAPPC2, GLRA2, ASB9, PIGA, PIR, AP1S2, ENSG00000289237, TXLNG, NHS, SCML1, RAI2, ADGRG2, MAP3K15, EIF1AX, CNKSR2, LOC124905258, PHEX, ENSG00000289084, PTCHD1, SAT1, SAT1-DT, LOC127933115, ZFX, ZFX-AS1,
PDK3, PCYT1B, ARX, MAGEB18, MAGEB6, DMD, TMEM47, ENSG00000225384, LANCL3, XK, AL121578.3, SYTL5, SRPX, LOC124905176, TSPAN7, MID1IP1, AF241728.2, ENSG00000289068, AL592164.2, LINC03053, ATP6AP2, ENSG00000287223, MAOB, EFHC2, ENSG00000270069,
ENSG00000236751, CHST7, RGN, ENSG00000237351, ZNF41, ENSG00000196741, TIMP1, ZNF81, ZNF182, SPACA5, SLC38A5, EBP, ENSG00000286268, AC115618.1, RNU6-722P, GPKOW, CCDC22, CLCN5, CCNB3, SHROOM4, GSPT2, FAM156A, GPR173, IQSEC2, GNL3L,
TRO, MAGEH1, MIR4536-2, MIR4536-1, ENSG00000288739, USP51, RRAGB, KLF8, NBDY, SPIN3, ZXDA, LINC01278, ARHGEF9, LOC128031833, ZC4H2, ZC3H12B, LAS1L, MSN, EDA2R, AR, OPHN1, YIPF6, ENSG00000289038, RPL31P63, EFNB1,
LINC00269, NALF2, RAB41, GDPD2, DLG3-AS1, MED12, NLGN3, GJB1, INGX, PIN4, ERCC6L, HDAC8, ENSG00000285547, CHIC1, MAP2K4P1, JPX, ENSG00000274430, ENSG00000276784, UPRT, ZDHHC15, MAGEE2, PBDC1, MAGEE1, ATRX, MAGT1,
COX7B, ATP7A, ENSG00000248503, TAF9B, GPR174, TENT5D, CHMP1B2P, SH3BGRL, HMGN5, POU3F4, ENSG00000279437, RPS6KA6, HDX, ZNF711, SATL1, DACH2, PABPC5, PABPC5-AS1, FAM133A, NAP1L3, PCDH19, CSTF2, TIMM8A, GLA, HNRNPH2,
ARMCX4, BEX5, TMSB15A, ARMCX5, ARMCX5-GPRASP2, GPRASP2, ENSG00000223546, BEX1, TCEAL9, BEX3, Z69733.1, TCEAL4, TCEAL3, TMEM31, TMSB15B, ENSG00000231728, PWWP3B, RADX, CLDN2, FRMPD3, PRPS1, COL4A5, NXT2, KCNE5, AMMECR1,
RTL9, CHRDL1, PAK3, CAPN6, DCX, TRPC5, RTL4, ENSG00000271400, LHFPL1, AL023877.1, ENSG00000236080, LRCH2, PLS3-AS1, DANT2, KLHL13, LONRF3, STEEP1, NKRF, ENSG00000289864, RPL39, LOC107985694, RNF113A, NDUFA1, ENSG00000282933, RHOXF1P1,
ENSG00000101883, NKAPP1, ZBTB33, TMEM255A, C1GALT1C1, GRIA3, THOC2, MEMO1P4, ENSG00000232412, TENM1, ENSG00000232599, OCRL, AL023653.1, UTP14A, ENSG00000235189, ELF4, AIFM1, AL139234.1, RAB33A, RBMX2, IGSF1, RAP2C, RAP2C-AS1, GPC3, CCDC160,
PHF6, PABIR3, PABIR2, MOSPD1, RTL8A, RBMX, HAPSTR2, SOX3, SLITRK2, AL109653.3, TMEM185A, MAMLD1, MTMR1, VMA21, AF274853.1, GABRQ, LOC124905237, ENSG00000224963, BGN, ATP2B3, PNCK, PLXNB3, ENSG00000232725, SRPK3, L1CAM-AS1,
AVPR2, RENBP, AC245140.3, SNORA70, ATP6AP1, ATP6AP1-DT, FAM50A, GAB3, MPP1, EEF1A1P31, VBP1, RAB39B, CLIC2, ZFY, ENSG00000114374, DDX3Y, UTY, TMSB4Y, ENSG00000290853, ENSG00000241859, NLGN4Y, TTTY14, TXLNGY, BCORP1, KDM5D,
KDM5D-DT, EIF1AY, TTTY10
